Organism: Homo sapiens
Source: Gene Ontology annotations
Aspect: biological process
Evidence codes: IDA direct assay; IEA electronic annotation; ISS sequence or structural similarity

Genes annotated directly (7):
- CD69 (CD69 molecule): involved in, IDA PMID:24752896
- JAK3 (Janus kinase 3): involved in, IDA PMID:20696842
- STAT5A (signal transducer and activator of transcription 5A): involved in, IDA PMID:20696842
- LGALS1 (galectin 1): involved in, IDA PMID:24752896
- TBX21 (T-box transcription factor 21): involved in, ISS; IEA
- LOXL3 (lysyl oxidase like 3): involved in, IDA PMID:28065600; ISS; IEA
- TNFSF18 (TNF superfamily member 18): involved in, IEA

GO term: negative regulation of T-helper 17 cell lineage commitment
Any process that stops, prevents or reduces the frequency, rate or extent of T-helper 17 cell lineage commitment.
Identifier: GO:2000329
Synonyms: negative regulation of T-helper 17 cell fate commitment; negative regulation of Th17 cell lineage commitment; negative regulation of Th17 fate commitment
Parent terms: is a negative regulation of cell fate commitment; is a negative regulation of T-helper 17 cell differentiation; is a regulation of T-helper 17 cell lineage commitment
Regulates: negatively regulates T-helper 17 cell lineage commitment
